# E2f4 (E2F transcription factor 4) (part 3 of 3)

Organism: Mus musculus
Source: TFLink, small- and large-scale evidence

Targets, continued:
Rab7, Rab8a, Rab8b, Rabep2, Rabepk, Rabgap1, Rabgap1l, Rabgef1, Rabggta, Rabggtb, Rabif, Rabl3, Rabl6, Rac1, Rac3, Racgap1, Rad1, Rad17, Rad18, Rad21, Rad23a, Rad23b, Rad50, Rad51, Rad51ap1,
Rad51b, Rad51c, Rad51d, Rad52, Rad54b, Rad54l, Rad54l2, Rad9a, Rad9b, Radil, Rae1, Raf1, Rai1, Ralb, Ralbp1, Ralgapa1, Ralgapa2, Ralgapb, Ralgds, Ralgps1, Ralgps2, Raly, Ramac, Ramacl, Ran,
Ranbp1, Ranbp10, Ranbp17, Ranbp2, Ranbp3, Ranbp6, Ranbp9, Rangap1, Rangrf, Rap1b, Rap1gap, Rap1gds1, Rap2a, Rap2c, Rapgef1, Rapgef2, Rapgef3, Rapgef6, Rapgefl1, Raph1, Rara, Rarb, Rarg, Rars1, Rars2,
Rasa1, Rasa2, Rasa3, Rasa4, Rasal2, Rasd1, Rasgrp2, Rasl11a, Rasl11b, Rasl2-9, Rassf1, Rassf10, Rassf3, Rassf4, Rassf5, Rassf7, Raver1, Rb1, Rb1cc1, Rbak, Rbbp4, Rbbp5, Rbbp6, Rbbp7, Rbbp8,
Rbck1, Rbfa, Rbfox2, Rbis, Rbks, Rbl1, Rbl2, Rbm10, Rbm12, Rbm12b2, Rbm14, Rbm15, Rbm17, Rbm18, Rbm19, Rbm20, Rbm22, Rbm24, Rbm25, Rbm26, Rbm27, Rbm3, Rbm33, Rbm34, Rbm38,
Rbm39, Rbm4, Rbm42, Rbm43, Rbm45, Rbm48, Rbm4b, Rbm5, Rbm6, Rbm7, Rbm8a, Rbms1, Rbmx, Rbmx2, Rbmxl1, Rbp7, Rbpj, Rbpms, Rbsn, Rbx1, Rc3h1, Rc3h2, Rcan1, Rcan3, Rcbtb1,
Rcbtb2, Rcc1, Rcc1l, Rcc2, Rccd1, Rce1, Rchy1, Rcl1, Rcn2, Rcor1, Rcor2, Rcor3, Rdh10, Rdh11, Rdh12, Rdh13, Rdh14, Rdh5, Rdm1, Rdx, Rec114, Reck, Recql, Recql4, Recql5,
Reep3, Reep4, Reep5, Reep6, Rela, Relb, Relch, Rell1, Rell2, Relt, Renbp, Repin1, Reps1, Reps2, Rer1, Rere, Rest, Retreg1, Retreg2, Retreg3, Rev1, Rev3l, Rex1bd, Rexo1, Rexo2,
Rexo4, Rexo5, Rfc1, Rfc2, Rfc3, Rfc4, Rfc5, Rfesd, Rffl, Rfk, Rflnb, Rfng, Rft1, Rfwd3, Rfx1, Rfx2, Rfx3, Rfx5, Rfx7, Rfxank, Rfxap, Rgcc, Rgl1, Rgl3, Rgma,
Rgmb, Rgp1, Rgs10, Rgs16, Rgs19, Rgs2, Rgs20, Rgs3, Rgs9, Rgs9bp, Rhbdd1, Rhbdd2, Rhbdd3, Rhbdf1, Rhbdf2, Rheb, Rhebl1, Rhno1, Rhoa, Rhob, Rhobtb1, Rhobtb2, Rhobtb3, Rhoc, Rhod,
Rhof, Rhog, Rhoj, Rhoq, Rhot1, Rhot2, Rhou, Rhpn1, Ribc1, Ribc2, Ric1, Ric8a, Ric8b, Rictor, Rida, Rif1, Rilp, Rilpl2, Rimbp3, Rin3, Rint1, Riok2, Riok3, Riox1, Riox2,
Ripk1, Ripk2, Ripply3, Rit1, Rita1, Rlf, Rlim, Rmc1, Rmdn1, Rmdn3, Rmi1, Rmi2, Rmnd1, Rmnd5a, Rmnd5b, Rmp64, Rnase4, Rnaseh1, Rnaseh2a, Rnaseh2b, Rnaseh2c, Rnd1, Rnd2, Rnd3, Rnf10,
Rnf103, Rnf11, Rnf113a1, Rnf113a2, Rnf114, Rnf115, Rnf121, Rnf122, Rnf123, Rnf126, Rnf13, Rnf130, Rnf139, Rnf14, Rnf141, Rnf144a, Rnf145, Rnf146, Rnf149, Rnf157, Rnf166, Rnf167, Rnf168, Rnf169, Rnf170,
Rnf185, Rnf187, Rnf19a, Rnf19b, Rnf2, Rnf20, Rnf214, Rnf216, Rnf217, Rnf220, Rnf227, Rnf24, Rnf25, Rnf26, Rnf31, Rnf34, Rnf38, Rnf4, Rnf40, Rnf41, Rnf44, Rnf5, Rnf6, Rnf7, Rnf8,
Rnft1, Rnft2, Rngtt, Rnh1, Rnmt, Rnpc3, Rnpepl1, Rnps1, Ro60, Rock1, Rock2, Rogdi, Rom1, Romo1, Ropn1l, Ror2, Rora, Rp2, Rpa1, Rpa3, Rpain, Rpap1, Rpap2, Rpap3, Rpf1,
Rpf2, Rpgr, Rpgrip1l, Rpia, Rpl10, Rpl11, Rpl12, Rpl13, Rpl13a, Rpl14, Rpl17, Rpl18, Rpl18a, Rpl19, Rpl21, Rpl22, Rpl22l1, Rpl23, Rpl24, Rpl27, Rpl27a, Rpl28, Rpl29, Rpl3, Rpl30,
Rpl31, Rpl32, Rpl34, Rpl35, Rpl35a, Rpl36, Rpl36a, Rpl37, Rpl37a, Rpl38, Rpl39, Rpl3l, Rpl4, Rpl41, Rpl5, Rpl7, Rpl7a, Rpl7l1, Rpl8, Rpl9, Rplp0, Rplp1, Rplp2, Rpn1, Rpn2,
Rpp14, Rpp25l, Rpp30, Rpp38, Rprd1a, Rprd1b, Rprd2, Rprml, Rps11, Rps12, Rps13, Rps14, Rps15, Rps15a, Rps16, Rps17, Rps19, Rps19bp1, Rps2, Rps20, Rps21, Rps23, Rps25, Rps26, Rps27a,
Rps27l, Rps29, Rps3, Rps3a1, Rps4x, Rps5, Rps6ka2, Rps6ka3, Rps6ka4, Rps6ka5, Rps6ka6, Rps6kb1, Rps6kc1, Rps7, Rps8, Rps9, Rpsa, Rptor, Rpusd1, Rpusd2, Rpusd3, Rpusd4, Rrad, Rraga, Rragc,
Rras, Rras2, Rrbp1, Rrm1, Rrm2, Rrm2b, Rrn3, Rrp1, Rrp15, Rrp1b, Rrp36, Rrp7a, Rrp8, Rrp9, Rrs1, Rsad1, Rsad2, Rsbn1l, Rsf1, Rsl1d1, Rsph3a, Rsph3b, Rspo3, Rspry1, Rsrc1,
Rsrc2, Rsrp1, Rsu1, Rtca, Rtcb, Rtel1, Rtf1, Rtf2, Rtkn2, Rtl5, Rtn3, Rtn4, Rtn4ip1, Rtp4, Rtraf, Rttn, Rubcn, Rubcnl, Rufy1, Rufy2, Rufy3, Rundc1, Runx2, Rusc1, Rusc2,
Rusf1, Ruvbl1, Ruvbl2, Rwdd1, Rwdd2a, Rwdd2b, Rwdd3, Rwdd4a, Rxylt1, Rybp, Ryk, Ryr1, S100a10, S100a6, S1pr1, S1pr3, Saal1, Sac3d1, Sack1d, Sacm1l, Sacs, Sae1, Safb, Safb2, Sall2,
Samd1, Samd13, Samd14, Samd8, Samhd1, Samm50, Samsn1, Sanbr, Sap30, Sap30bp, Sap30l, Sapcd2, Sar1a, Sar1b, Saraf, Sarnp, Sars1, Sars2, Sart1, Sart3, Sash1, Sass6, Sat1, Satb2, Sav1,
Saxo2, Saxo6, Saysd1, Sbds, Sbf1, Sbf2, Sbk1, Sbk2, Sbno1, Sbno2, Sc5d, Scaf1, Scaf11, Scaf4, Scaf8, Scai, Scamp3, Scamp4, Scamp5, Scap, Scara3, Scara5, Scarb1, Scarb2, Sccpdh,
Scd1, Scfd1, Scfd2, Schip1, Scin, Sclt1, Scly, Scmh1, Scml2, Scn1b, Scnn1g, Sco1, Sco2, Scoc, Scp2, Scpep1, Scrib, Scrn1, Scrn2, Scrn3, Scrt1, Scx, Scyl2, Scyl3, Sdc1,
Sdc2, Sdc4, Sdcbp, Sdccag8, Sde2, Sdf2l1, Sdf4, Sdha, Sdhaf2, Sdhaf3, Sdhaf4, Sdhb, Sdhc, Sdhd, Sdk1, Sec11a, Sec11c, Sec13, Sec14l1, Sec14l2, Sec14l5, Sec16a, Sec16b, Sec22a, Sec22b,
Sec22c, Sec23a, Sec23b, Sec23ip, Sec24a, Sec24b, Sec24c, Sec24d, Sec31a, Sec61a1, Sec61a2, Sec61bl, Sec61g, Sec62, Sec63, Secisbp2, Secisbp2l, Seh1l, Sel1l, Selenof, Selenoh, Selenoi, Selenok, Selenom, Selenoo,
Selenos, Selenot, Selenow, Sem1, Sema3c, Sema3d, Sema3e, Sema3f, Sema3g, Sema4b, Sema4c, Sema4d, Sema5a, Sema6a, Sema6d, Senp1, Senp2, Senp3, Senp5, Senp7, Senp8, Sephs1, Sephs2, Sepsecs, Septin1,
Septin10, Septin11, Septin2, Septin5, Septin7, Septin8, Septin9, Serac1, Serbp1, Serf2, Sergef, Serhl, Serinc1, Serinc3, Serinc4, Serinc5, Serp1, Serpinb6a, Serpinb8, Serpinb9, Serpine1, Serpine2, Serpinf1, Serpinh1, Serpini1,
Sertad1, Sertad2, Sertad3, Sertad4, Sesn1, Sesn2, Sesn3, Sestd1, Set, Setbp1, Setd1a, Setd1b, Setd2, Setd3, Setd5, Setd6, Setdb2, Setx, Sez6, Sez6l2, Sf1, Sf3a1, Sf3a2, Sf3a3, Sf3b1,
Sf3b2, Sf3b3, Sf3b4, Sf3b6, Sfmbt1, Sfpq, Sfr1, Sfrp1, Sfrp2, Sfswap, Sft2d1, Sft2d2, Sfxn1, Sfxn2, Sfxn3, Sfxn4, Sfxn5, Sgcb, Sgcd, Sgf29, Sgk1, Sgms1, Sgms2, Sgo1, Sgo2,
Sgpl1, Sgpp1, Sgsh, Sgsm2, Sgta, Sgtb, Sh2b1, Sh2b2, Sh2b3, Sh3bgrl2, Sh3bgrl3, Sh3bp1, Sh3bp4, Sh3bp5, Sh3bp5l, Sh3d19, Sh3gl1, Sh3glb1, Sh3glb2, Sh3pxd2a, Sh3pxd2b, Sh3rf1, Sh3rf3, Sh3yl1, Sharpin,
Shb, Shc1, Shc4, Shcbp1, Shcbp1l, Shf, Shfl, Shisa4, Shisa5, Shld1, Shld2, Shmt1, Shmt2, Shoc2, Shox2, Shprh, Shq1, Shroom3, Siae, Siah1a, Siah1b, Siah2, Sidt2, Sigmar1, Sik1,
Sik2, Sik3, Sike1, Sil1, Sin3a, Sin3b, Sinhcaf, Sipa1, Sipa1l1, Sipa1l3, Sir2l1, Siral2, Sirpa, Sirt1, Sirt2, Sirt3, Sirt4, Sirt6, Sirt7, Siva1, Six1, Six2, Six5, Ska1, Ska2,
Ska3, Skap2, Ski, Skic3, Skic8, Skil, Skp1, Skp2, Slain2, Slbp, Slc10a3, Slc10a6, Slc10a7, Slc11a2, Slc12a2, Slc12a4, Slc12a5, Slc12a6, Slc12a7, Slc12a8, Slc12a9, Slc15a3, Slc15a4, Slc16a1, Slc16a10,
Slc16a3, Slc16a5, Slc17a5, Slc19a1, Slc19a2, Slc1a4, Slc1a5, Slc20a1, Slc22a15, Slc22a17, Slc22a4, Slc22a5, Slc25a10, Slc25a11, Slc25a12, Slc25a13, Slc25a14, Slc25a16, Slc25a17, Slc25a19, Slc25a22, Slc25a23, Slc25a25, Slc25a26, Slc25a27,
Slc25a28, Slc25a29, Slc25a3, Slc25a30, Slc25a32, Slc25a36, Slc25a38, Slc25a39, Slc25a4, Slc25a40, Slc25a42, Slc25a44, Slc25a46, Slc25a48, Slc25a5, Slc25a51, Slc25a53, Slc26a11, Slc26a2, Slc26a6, Slc29a1, Slc29a2, Slc29a3, Slc2a1, Slc2a13,
Slc2a4, Slc2a6, Slc2a8, Slc30a1, Slc30a5, Slc30a6, Slc30a7, Slc30a9, Slc31a1, Slc31a2, Slc33a1, Slc33a2, Slc35a1, Slc35a2, Slc35a3, Slc35a4, Slc35a5, Slc35b2, Slc35b3, Slc35b4, Slc35c1, Slc35d1, Slc35d2, Slc35e1, Slc35e2,
Slc35e3, Slc35e4, Slc35f5, Slc35f6, Slc35h1, Slc36a1, Slc37a2, Slc37a3, Slc38a10, Slc38a12, Slc38a2, Slc38a6, Slc38a7, Slc39a1, Slc39a13, Slc39a14, Slc39a3, Slc39a6, Slc39a9, Slc3a2, Slc41a1, Slc41a2, Slc43a1, Slc43a2, Slc43a3,
Slc44a1, Slc44a2, Slc45a3, Slc45a4, Slc46a1, Slc49a3, Slc49a4, Slc4a11, Slc4a1ap, Slc4a2, Slc4a3, Slc4a4, Slc4a7, Slc50a1, Slc52a2, Slc52a3, Slc5a11, Slc5a3, Slc5a6, Slc60a2b, Slc60a2c, Slc61a1, Slc66a1, Slc66a2, Slc66a3,
Slc67a1, Slc67a2, Slc68a1, Slc68a2, Slc6a21, Slc6a6, Slc71a2, Slc72a1, Slc75a1, Slc7a1, Slc7a11, Slc7a2, Slc7a5, Slc7a6, Slc7a6os, Slc9a1, Slc9a5, Slc9a8, Slc9d1, Slco4a1, Slco5a1, Slf1, Slf2, Slfn3, Slfn4,
Slfn8, Slfn9, Slit2, Slit3, Slitrk5, Slk, Slmap, Sltm, Slu7, Slx1b, Slx4, Slx4ip, Slx9, Smad1, Smad2, Smad3, Smad4, Smad5, Smad6, Smad7, Smap1, Smap2, Smarca4, Smarca5, Smarcad1,
Smarcal1, Smarcc1, Smarcc2, Smarcd1, Smarcd2, Smarcd3, Smarce1, Smc1a, Smc1b, Smc2, Smc3, Smc4, Smc5, Smc6, Smchd1, Smcr8, Smdt1, Smg1, Smg5, Smg6, Smg7, Smg9, Smim10l1, Smim12, Smim13,
Smim14, Smim19, Smim30, Smim7, Smim8, Smndc1, Smo, Smoc1, Smoc2, Smpd1, Smpd2, Smpd3, Smpd4, Smpd5, Smtn, Smurf1, Smurf2, Smyd2, Smyd3, Smyd4, Smyd5, Snai1, Snai2, Snap23, Snap29,
Snap47, Snapc1, Snapc2, Snapc3, Snapc5, Snapin, Snd1, Sned1, Snf8, Snhg16, Snip1, Snn, Snrk, Snrnp200, Snrnp25, Snrnp27, Snrnp35, Snrnp40, Snrnp48, Snrnp70, Snrpa, Snrpa1, Snrpb, Snrpb2, Snrpd1,
Snrpd2, Snrpd3, Snrpe, Snrpf, Snrpg, Sntb2, Snu13, Snupn, Snw1, Snx1, Snx11, Snx12, Snx13, Snx14, Snx15, Snx16, Snx17, Snx18, Snx19, Snx2, Snx21, Snx24, Snx25, Snx27, Snx29,
Snx3, Snx32, Snx33, Snx4, Snx5, Snx6, Snx7, Snx8, Snx9, Sobp, Socs1, Socs2, Socs3, Socs4, Socs5, Socs6, Socs7, Sod1, Sod2, Son, Sorbs2, Sorcs2, Sord, Sort1, Sos1,
Sowahc, Sox11, Sox12, Sox17, Sox4, Sox9, Sp1, Sp2, Sp3, Sp4, Spa17, Spaca6, Spaca9, Spag4, Spag5, Spag8, Spag9, Spast, Spata1, Spata13, Spata17, Spata2, Spata24, Spata32, Spata33,
Spata6, Spata6l, Spats1, Spats2, Spc24, Spc25, Spcs1, Spcs2, Spcs3, Spdl1, Spdya, Spdye4b, Specc1, Specc1l, Speg, Spg11, Spg21, Spg7, Sphk1, Sphk2, Spice1, Spidr, Spin1, Spin4, Spindoc,
Spink10, Spire2, Spmip11, Spmip7, Spns1, Spop, Spopl, Spout1, Spp1, Sppl2b, Sppl3, Spr, Spred1, Spred2, Spred3, Spring1, Sprtn, Spry1, Spry2, Spry4, Spryd3, Spryd7, Spsb1, Spsb2, Spsb3,
Spsb4, Sptan1, Sptbn1, Sptbn4, Sptlc1, Sptlc2, Sptssa, Spty2d1, Sqle, Sqor, Sra1, Srbd1, Srcap, Srd5a1, Srd5a3, Srebf1, Srebf2, Srek1ip1, Srf, Srfbp1, Srgap2, Srgap3, Sri, Srl, Srp14,
Srp19, Srp68, Srp9, Srpk2, Srpra, Srprb, Srr, Srrd, Srrm1, Srrm2, Srrt, Srsf1, Srsf10, Srsf11, Srsf2, Srsf3, Srsf4, Srsf5, Srsf6, Srsf7, Srsf9, Srxn1, Ss18, Ss18l1, Ss18l2,
Ssb, Ssbp1, Ssbp2, Ssbp4, Ssc4d, Ssh1, Ssh2, Ssmem1, Ssna1, Ssr1, Ssr2, Ssr3, Ssr4, Ssrp1, Sstr2, Ssu72, Ssx2ip, St13, St3gal2, St3gal3, St3gal4, St3gal5, St6galnac4, St6galnac6, St7,
St7l, St8sia4, Stac2, Stag1, Stag2, Stam, Stambp, Stambpl1, Stard13, Stard3nl, Stard4, Stard5, Stard6, Stard7, Stard9, Stat3, Stat5a, Stat5b, Stau1, Stbd1, Steap3, Stil, Stim1, Stim2, Stimate,
Stip1, Stk10, Stk11, Stk11ip, Stk16, Stk17b, Stk25, Stk3, Stk32c, Stk35, Stk36, Stk38, Stk38l, Stk39, Stk4, Stk40, Stkld1, Stmn1, Stn1, Stom, Stoml1, Stoml2, Stox1, Strada, Stradb,
Strap, Strbp, Strip1, Strip2, Strn3, Strn4, Stt3a, Stt3b, Stub1, Stx11, Stx12, Stx16, Stx17, Stx18, Stx1a, Stx2, Stx4a, Stx5a, Stx6, Stx7, Stxbp1, Stxbp3, Stxbp4, Stxbp5, Stxbp6,
Styx, Styxl1, Styxl2, Sub1, Sucla2, Suclg1, Suco, Suds3, Sufu, Sugct, Sugp1, Sugp2, Sugt1, Sulf2, Sumf1, Sumf2, Sumo1, Sumo2, Sumo3, Sun1, Sun2, Supt16, Supt20, Supt3, Supt4a,
Supt5, Supt7l, Supv3l1, Surf4, Surf6, Susd6, Suv39h1, Suv39h2, Suz12, Svbp, Svil, Svop, Swap70, Swi5, Swsap1, Swt1, Syce2, Syde1, Syde2, Syf2, Syk, Sympk, Syn3, Syncrip, Syne2,
Syne3, Syngr1, Syngr2, Syngr4, Synj1, Synj2, Synj2bp, Synm, Synpo, Synpo2, Synrg, Sypl1, Sys1, Syt14, Syt2, Syt7, Syt8, Syvn1, Szrd1, Szt2, Tab1, Tab2, Tab3, Tacc1, Tacc3,
Taco1, Tada1, Tada2a, Tada2b, Tada3, Taf1, Taf10, Taf12, Taf13, Taf15, Taf1a, Taf1b, Taf1c, Taf1d, Taf3, Taf4, Taf4b, Taf5, Taf5l, Taf6, Taf6l, Taf7, Taf8, Taf9, Tafa5,
Tagln2, Taldo1, Tamalin, Tamm41, Tanc1, Tanc2, Tango2, Tank, Taok1, Taok2, Taok3, Tap1, Tapt1, Tarbp1, Tarbp2, Tardbp, Tars1, Tars2, Tars3, Tas1r1, Tasor, Tasor2, Tasp1, Tatdn1, Tatdn2,
Tatdn3, Tax1bp1, Tax1bp3, Taz, Tbc1d1, Tbc1d10a, Tbc1d10b, Tbc1d12, Tbc1d13, Tbc1d14, Tbc1d15, Tbc1d16, Tbc1d17, Tbc1d19, Tbc1d2, Tbc1d20, Tbc1d22a, Tbc1d22b, Tbc1d23, Tbc1d24, Tbc1d25, Tbc1d2b, Tbc1d31, Tbc1d32, Tbc1d4,
Tbc1d5, Tbc1d7, Tbc1d8, Tbc1d8b, Tbc1d9b, Tbca, Tbcb, Tbcc, Tbccd1, Tbcd, Tbck, Tbk1, Tbkbp1, Tbl1x, Tbl1xr1, Tbl2, Tbl3, Tbp, Tbpl1, Tbrg4, Tbx18, Tbx3, Tc2n, Tcea1, Tcea2,
Tceal9, Tceanc, Tceanc2, Tcerg1, Tcf12, Tcf19, Tcf25, Tcf3, Tcf4, Tcf7l2, Tchp, Tcim, Tcirg1, Tcof1, Tcp1, Tcp11l1, Tcp11l2, Tcp11x2, Tcta, Tctn1, Tctn3, Tdg, Tdp1, Tdp2, Tdrd3,
Tdrd7, Tdrkh, Tdrp, Tead2, Tecpr1, Tecpr2, Tecr, Tedc1, Tedc2, Teddm2, Tef, Tefm, Telo2, Ten1, Tenm3, Tent2, Tent4a, Tent4b, Tent5b, Tent5d, Tepsin, Terb2, Terf1, Terf2, Terf2ip,
Tes, Tesk1, Tesk2, Tesmin, Tet2, Tet3, Tex10, Tex13b, Tex14, Tex2, Tex26, Tex261, Tex264, Tex30, Tex9, Tfam, Tfap4, Tfb1m, Tfb2m, Tfcp2, Tfdp1, Tfdp2, Tfe3, Tfeb, Tfg,
Tfip11, Tfpt, Tfrc, Tgds, Tgfb1, Tgfb1i1, Tgfb3, Tgfbr1, Tgfbr2, Tgfbr3, Tgfbr3l, Tgfbrap1, Tgif1, Tgif2, Tgm2, Tgs1, Tha1, Thada, Thap1, Thap11, Thap12, Thap2, Thap3, Thap4, Thap7,
Thbd, Thbs1, Thbs2, Thbs3, Them4, Them6, Thg1l, Thnsl1, Thoc1, Thoc2, Thoc2l, Thoc3, Thoc6, Thop1, Thra, Thrap3, Thsd1, Thsd7a, Thtpa, Thumpd1, Thumpd2, Thumpd3, Thyn1, Tia1, Tial1,
Ticam1, Ticrr, Tifa, Tigar, Tigd2, Tigd3, Tigd5, Timcc, Timeless, Timm10, Timm13, Timm17a, Timm17b, Timm21, Timm22, Timm23, Timm44, Timm50, Timm8a1, Timm8b, Timm9, Timmdc1, Timp1, Timp2, Timp3,
Tinf2, Tiparp, Tipin, Tiprl, Tirap, Tjap1, Tjp1, Tk1, Tk2, Tkt, Tlcd1, Tlcd2, Tlcd3a, Tle1, Tle2, Tle3, Tle4, Tle5, Tlk1, Tlk2, Tll1, Tln1, Tlnrd1, Tm2d1, Tm2d2,
Tm2d3, Tm7sf2, Tm9sf1, Tm9sf2, Tm9sf3, Tm9sf4, Tma16, Tma7, Tmbim4, Tmbim6, Tmc6, Tmc8, Tmcc1, Tmcc2, Tmcc3, Tmco1, Tmco4, Tmco6, Tmed1, Tmed10, Tmed2, Tmed3, Tmed4, Tmed5, Tmed7,
Tmed9, Tmem101, Tmem106b, Tmem106c, Tmem107, Tmem109, Tmem11, Tmem116, Tmem120a, Tmem120b, Tmem123, Tmem126a, Tmem126b, Tmem127, Tmem128, Tmem129, Tmem131, Tmem131l, Tmem132a, Tmem132c, Tmem135, Tmem138, Tmem140, Tmem143, Tmem144,
Tmem147, Tmem14a, Tmem14c, Tmem158, Tmem160, Tmem161a, Tmem161b, Tmem163, Tmem164, Tmem165, Tmem167, Tmem167b, Tmem168, Tmem169, Tmem170, Tmem170b, Tmem175, Tmem176a, Tmem176b, Tmem177, Tmem179b, Tmem18, Tmem182, Tmem183a, Tmem184b,
Tmem184c, Tmem185a, Tmem185b, Tmem186, Tmem19, Tmem192, Tmem198, Tmem200b, Tmem201, Tmem203, Tmem205, Tmem208, Tmem209, Tmem214, Tmem215, Tmem216, Tmem217, Tmem218, Tmem219, Tmem220, Tmem222, Tmem223, Tmem230, Tmem237, Tmem240,
Tmem242, Tmem243, Tmem248, Tmem25, Tmem256, Tmem258, Tmem259, Tmem260, Tmem263, Tmem266, Tmem267, Tmem268, Tmem33, Tmem38a, Tmem38b, Tmem39a, Tmem39b, Tmem41a, Tmem41b, Tmem42, Tmem43, Tmem44, Tmem45a, Tmem47, Tmem50a,
Tmem50b, Tmem51, Tmem53, Tmem59, Tmem60, Tmem62, Tmem63a, Tmem63b, Tmem64, Tmem65, Tmem67, Tmem68, Tmem69, Tmem70, Tmem79, Tmem80, Tmem82, Tmem86a, Tmem87a, Tmem87b, Tmem9, Tmem94, Tmem97, Tmem9b, Tmf1,
Tmie, Tmod3, Tmpo, Tmsb10, Tmsb4x, Tmtc2, Tmtc3, Tmtc4, Tmub1, Tmub2, Tmx1, Tmx2, Tmx3, Tmx4, Tnc, Tnfaip1, Tnfaip2, Tnfaip3, Tnfaip8, Tnfaip8l1, Tnfaip8l2, Tnfrsf10b, Tnfrsf12a, Tnfrsf1a, Tnfrsf1b,
Tnfrsf23, Tnfrsf9, Tnfsf12, Tnfsf8, Tnfsf9, Tnfsfm13, Tnip1, Tnip2, Tnip3, Tnk1, Tnk2, Tnks, Tnks2, Tnn, Tnni2, Tnpo1, Tnpo2, Tnpo3, Tnrc18, Tnrc6a, Tnrc6b, Tnrc6c, Tns1, Tns2, Tns3,
Tob1, Tob2, Toe1, Togaram1, Tollip, Tom1, Tom1l2, Tomm20, Tomm22, Tomm34, Tomm40, Tomm40l, Tomm5, Tomm6, Tomm7, Tomm70a, Top1, Top1mt, Top2a, Top2b, Top3a, Top3b, Top6bl, Topbp1, Topors,
Tor1a, Tor1aip1, Tor1aip2, Tor1b, Tor3a, Tox4, Tpbg, Tpcn1, Tpd52, Tpd52l1, Tpd52l2, Tpgs1, Tpgs2, Tph2, Tpi1, Tpk1, Tpm1, Tpm2, Tpm3, Tpmt, Tpp1, Tpp2, Tppp3, Tpr, Tpra1,
Tprg1l, Tprkb, Tprn, Tpst1, Tpst2, Tpt1, Tpx2, Tra2a, Tra2b, Trabd, Tradd, Traf2, Traf4, Traf5, Traf6, Traf7, Trafd1, Traip, Trak2, Tram1, Tram2, Trap1, Trappc1, Trappc10, Trappc11,
Trappc12, Trappc13, Trappc14, Trappc2, Trappc2b, Trappc2l, Trappc3, Trappc6a, Trappc6b, Trappc8, Trappc9, Trem1, Trex1, Triap1, Trib1, Trib2, Trib3, Tril, Trim13, Trim2, Trim23, Trim24, Trim25, Trim27, Trim28,
Trim32, Trim35, Trim36, Trim37, Trim44, Trim46, Trim47, Trim59, Trim65, Trim68, Trio, Triobp, Trip10, Trip11, Trip12, Trip13, Trip4, Trip6, Triqk, Trir, Trit1, Trmo, Trmt1, Trmt10a, Trmt10c,
Trmt11, Trmt112, Trmt13, Trmt1l, Trmt2a, Trmt2b, Trmt44, Trmt5, Trmt6, Trmt61a, Trmu, Trnau1ap, Trnp1, Trnt1, Troap, Trp53, Trp53bp1, Trp53bp2, Trp53i13, Trp53inp1, Trp53inp2, Trp53rka, Trp53rkb, Trpm1, Trpm4,
Trpm7, Trpm8, Trpt1, Trrap, Trub2, Try5, Tsacc, Tsc1, Tsc2, Tsc22d1, Tsc22d2, Tsc22d4, Tsen15, Tsen2, Tsen34, Tsen54, Tsfm, Tsg101, Tsga10, Tshz1, Tshz3, Tsku, Tsn, Tsnax, Tsnaxip1,
Tspan12, Tspan15, Tspan17, Tspan18, Tspan3, Tspan31, Tspan33, Tspan4, Tspan5, Tspan7, Tspyl1, Tspyl2, Tspyl4, Tsr1, Tsr2, Tsr3, Tssc4, Tssk6, Tst, Tstd2, Ttbk2, Ttc1, Ttc12, Ttc13, Ttc14,
Ttc16, Ttc17, Ttc19, Ttc21b, Ttc27, Ttc28, Ttc32, Ttc33, Ttc39a, Ttc39d, Ttc4, Ttc41, Ttc5, Ttc7, Ttc7b, Ttc8, Ttc9, Ttc9c, Ttf1, Ttf2, Tti1, Tti2, Ttk, Ttl, Ttll1,
Ttll11, Ttll12, Ttll13, Ttll4, Ttll5, Ttll7, Ttll9, Ttn, Ttpal, Ttyh2, Ttyh3, Tuba1a, Tuba1b, Tuba1c, Tuba4a, Tubb2a, Tubb4b, Tubb5, Tubb6, Tubd1, Tube1, Tubg1, Tubgcp2, Tubgcp3, Tubgcp4,
Tubgcp5, Tubgcp6, Tufm, Tulp3, Tulp4, Tusc1, Tusc2, Tusc3, Tut1, Tut7, Tvp23b, Twf1, Twf2, Twist1, Twnk, Twsg1, Txlna, Txlng, Txn1, Txn2, Txndc11, Txndc12, Txndc15, Txndc16, Txndc17,
Txndc5, Txndc9, Txnip, Txnl1, Txnl4a, Txnl4b, Txnrd1, Txnrd3, Tyms, Tysnd1, Tyw1, Tyw2, Tyw3, Tyw5, Tzmp1, U2af1, U2af1l4, U2af2, U2surp, Uaca, Uap1, Uap1l1, Uba1, Uba2, Uba3,
Uba52, Uba6, Ubac1, Ubac2, Ubald1, Ubald2, Ubap1, Ubap2, Ubap2l, Ubash3b, Ubb, Ubc, Ube2a, Ube2b, Ube2c, Ube2d1, Ube2d2a, Ube2d3, Ube2e2, Ube2e3, Ube2f, Ube2g1, Ube2g2, Ube2h, Ube2i,
Ube2j1, Ube2j2, Ube2k, Ube2l3, Ube2l6, Ube2m, Ube2n, Ube2o, Ube2q1, Ube2r2, Ube2s, Ube2t, Ube2v1, Ube2v2, Ube2z, Ube3a, Ube3c, Ube3d, Ube4a, Ubfd1, Ubl4a, Ubl5, Ubl7, Ublcp1, Ubn1,
Ubn2, Ubox5, Ubp1, Ubqln1, Ubqln2, Ubqln4, Ubr1, Ubr2, Ubr3, Ubr4, Ubr5, Ubr7, Ubtd1, Ubtd2, Ubxn1, Ubxn11, Ubxn2a, Ubxn4, Ubxn6, Ubxn7, Ubxn8, Uchl3, Uchl5, Uck1, Uck2,
Ucp2, Uevld, Ufd1, Ufl1, Ufm1, Ufsp1, Ufsp2, Ugcg, Ugdh, Uggt1, Uggt2, Ugp2, Uhmk1, Uhrf1, Uhrf2, Uimc1, Ulbp1, Ulk1, Ulk2, Ulk3, Ulk4, Umad1, Umps, Unc119, Unc13a,
Unc13d, Unc45a, Unc50, Unc5b, Unc5c, Ung, Unk, Unkl, Upf1, Upf2, Upf3a, Upf3b, Upp1, Upp2, Uprt, Uqcc1, Uqcc2, Uqcc4, Uqcc5, Uqcc6, Uqcr10, Uqcr11, Uqcrb, Uqcrc1, Uqcrfs1,
Uqcrh, Uqcrq, Urb1, Urb2, Urgcp, Uri1, Urm1, Urod, Uros, Usb1, Use1, Usf1, Usf2, Usf3, Ushbp1, Uso1, Usp1, Usp10, Usp11, Usp12, Usp14, Usp15, Usp16, Usp18, Usp19,
Usp2, Usp20, Usp21, Usp22, Usp24, Usp27x, Usp28, Usp29, Usp3, Usp30, Usp31, Usp32, Usp33, Usp34, Usp35, Usp36, Usp37, Usp38, Usp39, Usp4, Usp42, Usp43, Usp45, Usp46, Usp47,
Usp48, Usp49, Usp5, Usp53, Usp6nl, Usp8, Uspl1, Ust, Utp11, Utp14a, Utp14b, Utp15, Utp18, Utp23, Utp25, Utp3, Utp4, Utp6, Uvrag, Uvssa, Uxs1, Uxt, Vac14, Vamp1, Vamp2,
Vamp4, Vangl1, Vangl2, Vapa, Vapb, Vars1, Vars2, Vash1, Vash2, Vasn, Vasp, Vat1, Vav2, Vcam1, Vcan, Vcf1, Vcf2, Vcl, Vcp, Vcpip1, Vcpkmt, Vdac1, Vdac2, Vdac3, Vegfa,
Vegfb, Vegfc, Vezt, Vgf, Vgll2, Vgll3, Vgll4, Vhl, Vill, Vim, Vipas39, Virma, Vkorc1, Vkorc1l1, Vma12, Vma21, Vma22, Vmac, Vmn1r4, Vmp1, Vpreb1a, Vps11, Vps13a, Vps13b, Vps13c,
Vps13d, Vps16, Vps18, Vps25, Vps26a, Vps26b, Vps26c, Vps28, Vps29, Vps33a, Vps33b, Vps35, Vps35l, Vps36, Vps37a, Vps37b, Vps37c, Vps37d, Vps45, Vps4b, Vps50, Vps51, Vps53, Vps72, Vps8,
Vps9d1, Vrk1, Vrk2, Vrk3, Vsig10, Vta1, Vti1a, Vti1b, Vwa1, Vwa3b, Vwa8, Wac, Wapl, Wars1, Wars2, Wasf1, Wasf2, Washc1, Washc2, Washc4, Washc5, Wasl, Wbp1, Wbp11, Wbp1l,
Wbp2, Wbp4, Wdcp, Wdfy1, Wdfy2, Wdfy3, Wdhd1, Wdpcp, Wdr1, Wdr11, Wdr12, Wdr13, Wdr17, Wdr18, Wdr19, Wdr25, Wdr31, Wdr33, Wdr35, Wdr36, Wdr37, Wdr38, Wdr4, Wdr41, Wdr43,
Wdr44, Wdr45, Wdr45b, Wdr47, Wdr48, Wdr5, Wdr53, Wdr54, Wdr55, Wdr59, Wdr5b, Wdr6, Wdr62, Wdr7, Wdr70, Wdr73, Wdr74, Wdr75, Wdr76, Wdr77, Wdr81, Wdr82, Wdr89, Wdr90, Wdr91,
Wdsub1, Wdtc1, Wee1, Wfdc3, Wfs1, Whamm, Whr1, Whrn, Wif1, Wipf1, Wipf2, Wipi1, Wipi2, Wiz, Wls, Wnk1, Wnt7b, Wnt9a, Wrap53, Wrap73, Wrn, Wrnip1, Wsb1, Wsb2, Wtap,
Wtip, Wwc2, Wwox, Wwp1, Wwp2, Wwtr1, Xab2, Xbp1, Xiap, Xkr5, Xkr8, Xlr, Xndc1, Xntrpc, Xpa, Xpc, Xpnpep1, Xpnpep3, Xpo1, Xpo4, Xpo5, Xpo6, Xpo7, Xpot, Xpr1,
Xrcc1, Xrcc2, Xrcc3, Xrcc4, Xrcc5, Xrcc6, Xrn1, Xrn2, Xrra1, Xtbd1, Xxylt1, Xylb, Yaf2, Yap1, Yars2, Ybx1, Ybx2, Ybx3, Ydjc, Yeats2, Yeats4, Yes1, Yif1a, Yif1b, Yipf1,
Yipf2, Yipf3, Yipf4, Yipf5, Yipf6, Yjefn3, Yju2, Yju2b, Ykt6, Ylpm1, Yme1l1, Yod1, Ypel1, Ypel2, Ypel3, Ypel5, Yrdc, Ythdc1, Ythdf1, Ythdf2, Ythdf3, Ywhab, Ywhae, Ywhag, Ywhah,
Ywhaq, Ywhaz, Yy1, Yy2, Zbed3, Zbed4, Zbed6, Zbp1, Zbtb1, Zbtb11, Zbtb14, Zbtb16, Zbtb17, Zbtb18, Zbtb20, Zbtb21, Zbtb24, Zbtb25, Zbtb26, Zbtb3, Zbtb33, Zbtb34, Zbtb35, Zbtb37, Zbtb41,
Zbtb42, Zbtb43, Zbtb44, Zbtb45, Zbtb46, Zbtb48, Zbtb49, Zbtb5, Zbtb6, Zbtb7a, Zbtb7b, Zbtb7c, Zbtb8os, Zbtb9, Zc2hc1a, Zc3h10, Zc3h11a, Zc3h12a, Zc3h13, Zc3h14, Zc3h15, Zc3h18, Zc3h3, Zc3h4, Zc3h6,
Zc3h7a, Zc3h8, Zc3hav1, Zc3hav1l, Zc3hc1, Zc4h2, Zcchc14, Zcchc17, Zcchc2, Zcchc24, Zcchc4, Zcchc7, Zcchc8, Zcchc9, Zcrb1, Zcwpw1, Zdhhc12, Zdhhc13, Zdhhc16, Zdhhc17, Zdhhc18, Zdhhc2, Zdhhc20, Zdhhc21, Zdhhc24,
Zdhhc3, Zdhhc4, Zdhhc5, Zdhhc6, Zdhhc7, Zdhhc9, Zeb1, Zer1, Zfand2a, Zfand2b, Zfand3, Zfand4, Zfand5, Zfand6, Zfas1, Zfat, Zfc3h1, Zfhx2, Zfhx3, Zfp1, Zfp1006, Zfp101, Zfp105, Zfp106, Zfp11,
Zfp110, Zfp111, Zfp113, Zfp114, Zfp119a, Zfp12, Zfp120, Zfp128, Zfp13, Zfp142, Zfp143, Zfp146, Zfp148, Zfp157, Zfp160, Zfp169, Zfp174, Zfp180, Zfp182, Zfp185, Zfp189, Zfp202, Zfp207, Zfp212, Zfp213,
Zfp217, Zfp219, Zfp236, Zfp24, Zfp248, Zfp251, Zfp26, Zfp260, Zfp263, Zfp267, Zfp27, Zfp275, Zfp276, Zfp277, Zfp28, Zfp280b, Zfp280d, Zfp281, Zfp282, Zfp292, Zfp316, Zfp318, Zfp319, Zfp322a, Zfp324,
Zfp326, Zfp329, Zfp334, Zfp335, Zfp341, Zfp346, Zfp35, Zfp354a, Zfp354b, Zfp354c, Zfp36, Zfp365, Zfp367, Zfp369, Zfp36l1, Zfp36l2, Zfp382, Zfp383, Zfp384, Zfp386, Zfp39, Zfp395, Zfp397, Zfp398, Zfp407,
Zfp408, Zfp41, Zfp410, Zfp414, Zfp420, Zfp422, Zfp426, Zfp428, Zfp438, Zfp444, Zfp446, Zfp449, Zfp451, Zfp46, Zfp467, Zfp472, Zfp473, Zfp493, Zfp507, Zfp511, Zfp512, Zfp513, Zfp516, Zfp518b, Zfp521,
Zfp524, Zfp526, Zfp532, Zfp553, Zfp558, Zfp560, Zfp563, Zfp566, Zfp568, Zfp574, Zfp583, Zfp592, Zfp593, Zfp597, Zfp598, Zfp599, Zfp605, Zfp606, Zfp607b, Zfp608, Zfp609, Zfp617, Zfp62, Zfp622, Zfp623,
Zfp628, Zfp637, Zfp638, Zfp639, Zfp64, Zfp644, Zfp646, Zfp653, Zfp655, Zfp661, Zfp664, Zfp667, Zfp668, Zfp672, Zfp68, Zfp687, Zfp688, Zfp689, Zfp69, Zfp691, Zfp692, Zfp696, Zfp697, Zfp7, Zfp703,
Zfp704, Zfp706, Zfp707, Zfp710, Zfp715, Zfp719, Zfp740, Zfp746, Zfp747, Zfp748, Zfp760, Zfp763, Zfp764l1, Zfp768, Zfp770, Zfp771, Zfp772, Zfp777, Zfp784, Zfp787, Zfp788, Zfp791, Zfp800, Zfp808, Zfp81,
Zfp810, Zfp819, Zfp820, Zfp821, Zfp825, Zfp827, Zfp830, Zfp839, Zfp84, Zfp846, Zfp85, Zfp850, Zfp865, Zfp866, Zfp868, Zfp871, Zfp874a, Zfp882, Zfp9, Zfp90, Zfp91, Zfp932, Zfp933, Zfp94, Zfp940,
Zfp942, Zfp945, Zfp946, Zfp948, Zfp949, Zfp952, Zfp954, Zfp956, Zfp961, Zfp963, Zfp972, Zfp974, Zfp975, Zfpl1, Zfpm1, Zfr, Zfyve1, Zfyve16, Zfyve19, Zfyve21, Zfyve26, Zfyve27, Zfyve9, Zgpat, Zgrf1,
Zhx1, Zhx2, Zhx3, Zic1, Zic5, Zik1, Zim1, Zkscan1, Zkscan16, Zkscan17, Zkscan2, Zkscan3, Zkscan5, Zkscan6, Zkscan8, Zmat1, Zmat2, Zmat3, Zmat5, Zmiz1, Zmiz2, Zmym1, Zmym3, Zmym4, Zmym5,
Zmym6, Zmynd11, Zmynd12, Zmynd19, Znfx1, Zng1, Znhit1, Znhit2, Znhit3, Znhit6, Znrd2, Znrf1, Znrf2, Znrf3, Zpbp2, Zpr1, Zranb1, Zranb2, Zranb3, Zrsr2, Zrsr2-ps1, Zscan10, Zscan12, Zscan21, Zscan22,
Zscan25, Zscan29, Zswim1, Zswim4, Zswim6, Zswim7, Zswim8, Zswim9, Zup1, Zw10, Zwilch, Zwint, Zxdc, Zyg11b, Zyx, Zzef1, Zzz3
